Regulator (lncRNA or gene): cir-GLI2
Species: Homo sapiens
Database: LncTarD

Negatively regulated targets (1):
- miR-125b-5p: Osteosarcoma, sponge, cell proliferation(+);cell migration(+);cell invasion(+); PMID 28695772
